hypomyelinating leukodystrophy 21
Caenorhabditis elegans, Alliance of Genome Resources disease annotations

A hypomyelinating leukodystrophy characterized by global developmental delay apparent from infancy with loss of motor, speech, and cognitive milestones in the first decades of life that has material basis in homozygous mutation in the POLR3K gene on chromosome 16p13.

Identifier: DOID:0070407
Synonyms: HLD21
Parent terms: is a autosomal recessive disease; is a hypomyelinating leukodystrophy
Evidence codes: IEA electronic annotation

Associated genes (1):
- rpc-11 (DNA-directed RNA polymerase subunit;TFIIS-type domain-containing protein): implicated via orthology, IEA based on POLR3K (Hsa)
